Organism: Macaca mulatta
Source: Gene Ontology annotations
Aspect: biological process
Evidence codes: IEA electronic annotation

Genes annotated directly (1):
- FOXJ2 (forkhead box J2): involved in, IEA

GO term: negative regulation of blood vessel endothelial cell differentiation
Any process that stops, prevents, or reduces the frequency, rate or extent of blood vessel endothelial cell differentiation.
Identifier: GO:0110059
Parent terms: is a negative regulation of endothelial cell differentiation; is a regulation of blood vessel endothelial cell differentiation
Regulates: negatively regulates blood vessel endothelial cell differentiation
